Gene list: morphogenesis of embryonic epithelium
Species: Homo sapiens
Database: Harmonizome dataset GO Biological Process Annotations 2015
Description: The process in which the anatomical structures of embryonic epithelia are generated and organized. (Gene Ontology, GO_0016331)
Link: http://amigo.geneontology.org/amigo/term/GO:0016331
Set type: biological process

Genes (28):
- ALDH1A2 (aldehyde dehydrogenase 1 family member A2)
- ALDH1A3 (aldehyde dehydrogenase 1 family member A3)
- CECR2 (CECR2 histone acetyl-lysine reader)
- CFL1 (cofilin 1)
- EPB41L5 (erythrocyte membrane protein band 4.1 like 5)
- FGF10 (fibroblast growth factor 10)
- FGF8 (fibroblast growth factor 8)
- FGFR2 (fibroblast growth factor receptor 2)
- GATAD2A (GATA zinc finger domain containing 2A)
- GLI2 (GLI family zinc finger 2)
- GRSF1 (G-rich RNA sequence binding factor 1)
- HHEX (hematopoietically expressed homeobox)
- JAG2 (jagged canonical Notch ligand 2)
- KDF1 (keratinocyte differentiation factor 1)
- LAMA5 (laminin subunit alpha 5)
- NODAL (nodal growth differentiation factor)
- NOG (noggin)
- OVOL2 (ovo like zinc finger 2)
- PAX2 (paired box 2)
- PCDH8 (protocadherin 8)
- PDX1 (pancreatic and duodenal homeobox 1)
- RDH10 (retinol dehydrogenase 10)
- TBX18 (T-box transcription factor 18)
- TBXT (T-box transcription factor T)
- TFAP2A (transcription factor AP-2 alpha)
- TGFB1I1 (transforming growth factor beta 1 induced transcript 1)
- TP63 (tumor protein p63)
- VEGFC (vascular endothelial growth factor C)
